microRNA set: NADH dehydrogenase complex assembly (GO:0010257)
Species: Mus musculus
Database: miEAA, GO Annotations indirect mature

microRNAs (3):
- mmu-miR-374c-5p
- mmu-miR-568
- mmu-miR-873a-5p
